Squamous Cell Carcinoma, Laryngeal or Hypopharyngeal
Homo sapiens, miEAA, HMDD precursor

microRNAs (38):
hsa-let-7a-5p, hsa-mir-1-1, hsa-mir-1-2, hsa-mir-106b, hsa-mir-107, hsa-mir-132, hsa-mir-139, hsa-mir-140, hsa-mir-148a, hsa-mir-149, hsa-mir-154, hsa-mir-155, hsa-mir-15a, hsa-mir-181a-2, hsa-mir-196b, hsa-mir-1972-1, hsa-mir-19a, hsa-mir-203a, hsa-mir-205, hsa-mir-206, hsa-mir-20a, hsa-mir-21, hsa-mir-214, hsa-mir-23a, hsa-mir-300,
hsa-mir-340, hsa-mir-34a, hsa-mir-34c, hsa-mir-370, hsa-mir-373, hsa-mir-375, hsa-mir-378a, hsa-mir-4497, hsa-mir-451a, hsa-mir-489, hsa-mir-504, hsa-mir-613, hsa-mir-93
